Organism: Homo sapiens
Source: DSigDB
Evidence: PubChem bioassay activity

Targets (1):
- YES1 (YES proto-oncogene 1, Src family tyrosine kinase): Potency 2.0666 uM; Potency 6.5353 uM

Compound: 3erk
